# positive regulation of endocytosis

Organism: Dictyostelium discoideum
Source: Gene Ontology annotations
Aspect: biological process
Evidence codes: IMP mutant phenotype

Any process that activates or increases the frequency, rate or extent of endocytosis.

Genes annotated directly (1):
- rasS (Ras GTPase): acts upstream of or within, IMP PMID:10652263

Further genes annotated to more specific terms (22):
rab21, pikB, gefX, gacG, limF, rab7A, gefB, ndrA, DDB_G0285969, forG, rasB, pkgB, rapA, DDB_G0280527, pkbA, pikA, pdkA, fcsB, rpkA, pakB, myoK, cshA

Identifier: GO:0045807
Synonyms: up regulation of endocytosis; up-regulation of endocytosis; upregulation of endocytosis
Parent terms: is a regulation of endocytosis; is a positive regulation of transport; is a positive regulation of cellular component organization
Regulates: positively regulates endocytosis
Child terms with annotated genes: positive regulation of pinocytosis (11); positive regulation of phagocytosis (14)
